# vegetative cell lysis

Organism: Schizosaccharomyces pombe
Source: PomBase single-locus phenotype annotations

An inviable phenotype in which a vegetative cell lyses, i.e. the plasma membrane ruptures and cytoplasm is lost. Note that in fission yeast cell lysis, the integrity of the cell wall is also compromised.

Genes whose perturbation gives this phenotype (102):
- ada2 (SAGA complex subunit Ada2): ada2delta (deletion, cell growth assay) PMID:23738021
- ags1 (cell wall alpha-1,3-glucan synthase Ags1): ags1+ (wild_type, Knockdown, microscopy) PMID:22891259; mok1-664 (amino_acid_mutation, Not assayed or wild type, microscopy) PMID:23934882; ags1-1 (nucleotide_mutation, Not assayed or wild type, microscopy) PMID:9689051
- apl3 (AP-2 adaptor complex subunit Alp3): apl3delta (deletion, cell growth assay) PMID:26749213
- apm1 (AP-1 complex subunit mu): apm1delta (deletion, cell growth assay) PMID:23738021
- arc1 (ARP2/3 actin-organizing complex WD repeat subunit Sop2): sop2-1 (amino_acid_mutation, Not assayed or wild type, cell growth assay) PMID:8978670
- arp3 (ARP2/3 actin-organizing complex actin-related protein subunit Arp3): arp3delta (deletion, microscopy) PMID:8978671; arp3+ (wild_type, Overexpression, microscopy) PMID:8978671
- art1 (arrestin-related substrate adaptor for RhoGEF, Art1): art1(1-286) (partial_amino_acid_deletion, Not assayed or wild type, microscopy) PMID:25473118; art1deltaC(1-428) (partial_amino_acid_deletion, Not assayed or wild type, microscopy) PMID:25473118; art1-s34 (unknown, Not assayed or wild type, microscopy) PMID:25473118
- asp1 (inositol hexakisphosphate kinase/inositol pyrophosphate synthase): asp1-delta1 (partial_amino_acid_deletion, Knockdown, microscopy) PMID:10388810
- atp10 (F1-F0 ATPase assembly protein): atp10delta (deletion, microscopy) PMID:23697806
- bgs1 (primary septum and spore wall linear 1,3-beta-glucan synthase catalytic subunit Bgs1): cps1-12 (unknown, microscopy) PMID:9401022
- bgs4 (cell wall and secondary septum 1,6 branched 1,3-beta-glucan synthase catalytic subunit Bgs4): bgs4+ (wild_type, Knockdown, microscopy) PMID:24165938; cwg1-2 (unknown, Not assayed or wild type, microscopy) PMID:24165938; cwg1-1 (unknown, microscopy) PMID:1828464; 2 more
- brl2 (histone H2B-K119 ubiquitin ligase complex (HULC) subunit, ubiquitin-protein ligase E3 Brl2): brl2delta (deletion, cell growth assay) PMID:22252817
- btn1 (battenin CLN3 family protein): btn1delta (deletion, microscopy) PMID:18346214
- byr4 (two-component GAP Byr4): byr4+ (wild_type, Overexpression, microscopy) PMID:8682866
- caf1 (CCR4-NOT core DEDD family RNase subunit Caf1): caf1delta (deletion, cell growth assay) PMID:23738021
- ccr1 (NADPH--hemoprotein reductase): ccr1delta (deletion, microscopy) PMID:32571823
- ccr4 (CCR4-Not complex subunit Ccr4): ccr4delta (deletion, cell growth assay) PMID:23738021
- cdc14 (SIN component Cdc14): cdc14delta (deletion, microscopy) PMID:8334307
- cdc7 (serine/threonine protein kinase SIN pathway Cdc7): cdc7-24 (unknown, Not assayed or wild type, cell growth assay) PMID:12242222
- cka1 (serine/threonine protein kinase Cka1): cka1delta (deletion, microscopy) PMID:23697806
- ckb1 (CK2 family regulatory subunit Ckb1): ckb1delta (deletion, microscopy) PMID:23697806
- cwg2 (geranylgeranyltransferase type 1 beta subunit Cwg2): cwg2delta (deletion, microscopy) PMID:9781874; cwg2-1 (amino_acid_mutation, microscopy) PMID:1828464
- dbl6 (protein Dbl6): dbl6delta (deletion, cell growth assay) PMID:23738021
- dld1 (dihydrolipoamide dehydrogenase Dld1): dld1delta (deletion, microscopy) PMID:23697806
- end4 (clathrin adaptor End4): end4delta (deletion, cell growth assay) PMID:22252817; end4delta (deletion, cell growth assay) PMID:23738021
- ent3 (ENTH/VHS domain-containing protein Ent3): ent3delta (deletion, cell growth assay) PMID:22252817
- erd1 (EXS domain-containing protein): erd1delta (deletion, microscopy) PMID:23697806; erd1delta (deletion, cell growth assay) PMID:23738021
- exo2 (exonuclease II Exo2): exo2delta (deletion, cell growth assay) PMID:23738021
- fim1 (fimbrin): fim1delta (deletion, microscopy) PMID:11294907
- gas1 (1,3-beta-glucanosyltransferase Gas1): gas1delta (deletion, microscopy) PMID:21124977
- git7 (co-chaperone Git7): git7-235 (amino_acid_mutation, Not assayed or wild type, microscopy) PMID:12456004; git7delta (deletion, microscopy) PMID:23697806; git7delta (deletion, microscopy) PMID:12456004
- gpi17 (putative pig-S family phosphatidylinositol-glycan biosynthesis protein): gpi17delta (deletion, microscopy) PMID:23697806
- hsp90 (Hsp90 chaperone): hsp90-G84C (amino_acid_mutation, Not assayed or wild type, microscopy) PMID:7813446; swo1-21 (amino_acid_mutation, Not assayed or wild type, microscopy) PMID:18430926
- imt3 (mannosyltransferase Imt3): imt3delta (deletion, cell growth assay) PMID:23738021
- int6 (translation initiation factor): int6delta (deletion, microscopy) PMID:11071923
- its8 (pig-N family GPI synthesis protein): its8delta (deletion, microscopy) PMID:23697806
- ksg1 (serine/threonine protein kinase Ksg1): ksg1+ (wild_type, Overexpression, microscopy) PMID:14625898; ksg1-208 (amino_acid_mutation, Not assayed or wild type, microscopy) PMID:14625898
- lac1 (sphingosine N-acyltransferase Lac1): lac1delta (deletion, microscopy) PMID:23697806
- lcb2 (serine palmitoyltransferase Lcb2): lcb2delta (deletion, microscopy) PMID:23697806
- mac1 (protein Mac1): mac1delta (deletion, cell growth assay) PMID:12206652
- mae2 (malate dehydrogenase Mae2): mae2delta (deletion, cell growth assay) PMID:23738021
- mbx2 (MADS-box transcription factor): mbx2delta (deletion, Other) PMID:15509866
- mei4 (DNA-binding forkhead transcription factor, meiotic Mei4): mei4+ (wild_type, Overexpression, microscopy) PMID:17927811
- meu29 (protein meu29): meu29delta (deletion, microscopy) PMID:23697806
- mob1 (Sid2-Mob1 kinase complex regulatory subunit Mob1): mob1-R4 (unknown, Not assayed or wild type, cell growth assay) PMID:31116668
- mtl2 (protein Mtl2): mtl2+ (wild_type, Knockdown, microscopy) PMID:23907979; mtl2delta (deletion, microscopy) PMID:23907979
- mug86 (acetate transmembrane transporter): mug86delta (deletion, cell growth assay) PMID:23738021
- myo1 (myosin I myo1): myo1::his3+ (disruption, Not assayed or wild type, microscopy) PMID:11076964
- ngg1 (SAGA complex subunit Ngg1/Ada3): ngg1delta (deletion, cell growth assay) PMID:22252817
- ogm1 (ER membrane protein O-mannosyltransferase Ogm1): ogm1delta (deletion, cell growth assay) PMID:23738021
- pal1 (protein Pal1): pal1delta (deletion, cell growth assay) PMID:22252817; pal1delta (deletion, cell growth assay) PMID:23738021
- pat1 (serine/threonine protein kinase Ran1/Pat1): pat1delta (deletion, microscopy) PMID:23697806; pat1delta (deletion, cell growth assay) PMID:23738021
- pck2 (protein kinase C Pck2): pck2+ (wild_type, Overexpression, microscopy) PMID:11016847; pck2(HR1domain) (partial_amino_acid_deletion, Overexpression, cell growth assay) PMID:10651902
- pek1 (MAP kinase kinase Pek1): pek1delta (deletion, cell growth assay) PMID:23738021
- pkd2 (plasma membrane TRP-like calcium ion channel Pkd2): pkd2+ (wild_type, Overexpression, microscopy) PMID:15537393
- pmk1 (MAP kinase Pmk1): pmk1delta (deletion, cell growth assay) PMID:22252817; pmk1delta (deletion, microscopy) PMID:32571823
- pmo25 (mo25 family protein Pmo25): pmo25delta (deletion, microscopy) PMID:23697806
- png1 (chromatin modification-related protein): png1delta (deletion, microscopy) PMID:23697806; png1delta (deletion, cell growth assay) PMID:23738021
- ppc89 (protein Ppc89): ppc89-3 (amino_acid_mutation, Not assayed or wild type, microscopy) PMID:39471327; ppc89+ (wild_type, Knockdown, cell growth assay) PMID:16775007; ppc89-2 (amino_acid_mutation, Not assayed or wild type, microscopy) PMID:39471327
- pps1 (CDP-diacylglycerol-serine O-phosphatidyltransferase Pps1): pps1delta (deletion, microscopy) PMID:17905925
- psu1 (beta-glucosidase Psu1): psu1delta (deletion, microscopy) PMID:10462482
- ptn1 (phosphatidylinositol-3,4,5-trisphosphate3-phosphatase Ptn1): ptn1delta (deletion, microscopy) PMID:15249580
- pub1 (HECT-type ubiquitin-protein ligase E3 Pub1): pub1delta (deletion, cell growth assay) PMID:22252817; pub1delta (deletion, cell growth assay) PMID:23738021
- pvg1 (Golgi pyruvyl transferase Pvg1): pvg1delta (deletion, cell growth assay) PMID:23738021
- pwp1 (WD repeat protein): pwp1delta (deletion, cell growth assay) PMID:23738021
- rga1 (Rho-type GTPase-activating protein Rga1): rga1+ (wild_type, Overexpression, microscopy) PMID:11737264; rga1-GAP (partial_amino_acid_deletion, Overexpression, microscopy) PMID:11737264
- rga2 (putative Rho-type GTPase-activating protein Rga2): rga2+ (wild_type, Overexpression, microscopy) PMID:18793338; rga2+ (wild_type, Overexpression, microscopy) PMID:11737264
- rga3 (Rho-type GTPase-activating protein Rga3): rga3+ (wild_type, Overexpression, microscopy) PMID:11737264
- rga5 (Rho-type GTPase-activating protein Rga5): rga5+ (wild_type, Overexpression, microscopy) PMID:11737264
- rga6 (Rho-type GTPase-activating protein Rga6): rga6+ (wild_type, Overexpression, microscopy) PMID:11737264
- rga7 (Rho-type GTPase-activating protein Rga7): rga7(1-320) (partial_amino_acid_deletion, Not assayed or wild type, cell growth assay) PMID:25977474; rga7-FBD-AH1-3 (partial_amino_acid_deletion, Not assayed or wild type, cell growth assay) PMID:25977474; rga7-FBD-AH1-2 (partial_amino_acid_deletion, Not assayed or wild type, cell growth assay) PMID:25977474; 3 more
- rga8 (putatiRho-type GTPase-activating protein Rga8): rga8+ (wild_type, Overexpression, microscopy) PMID:14506270
- rgf1 (RhoGEF family guanine nucleotide exchange factor Rgf1): rgf1delta (deletion, cell growth assay) PMID:23738021; rgf1delta (deletion, cell growth assay) PMID:16421249; rgf1-PTTRdelta (partial_amino_acid_deletion, Not assayed or wild type, cell growth assay) PMID:16421249
- rgf3 (RhoGEF for Rho1, Rgf3): ehs2-1 (amino_acid_mutation, Not assayed or wild type, cell growth assay) PMID:15546915
- rho1 (Rho family GTPase Rho1): rho1+ (wild_type, Overexpression, microscopy) PMID:8887550; rho1-596 (amino_acid_mutation, Not assayed or wild type, microscopy) PMID:23934882; rho1-G15V (amino_acid_mutation, Overexpression, cell growth assay) PMID:8887550
- rhp6 (ubiquitin-conjugating enzyme E2 2): rhp6delta (deletion, cell growth assay) PMID:23738021
- rng10 (protein Rng10): rng10delta (deletion, microscopy) PMID:27168121
- rpl1702 (60S ribosomal protein uL22): rpl1702delta (deletion, cell growth assay) PMID:23738021
- rpl3202 (60S ribosomal protein eL32): rpl3202delta (deletion, cell growth assay) PMID:23738021
- rtc3 (SBDS family protein Rtc3): rtc3delta (deletion, cell growth assay) PMID:23738021
- rtn1 (reticulon Rtn1): rtn1+ (wild_type, Overexpression, cell growth assay) PMID:8873452
- rtr1 (RNA polymerase II CTD phosphatase Rtr1): rtr1delta (deletion, cell growth assay) PMID:23738021
- sak1 (DNA-binding transcription factor Sak1): sak1delta (deletion, microscopy) PMID:7862141
- scj1 (DNAJ domain-containing protein Scj1): scj1delta (deletion, microscopy) PMID:23697806
- scw1 (RNA-binding protein Scw1): scw1+ (wild_type, Overexpression, cell growth assay) PMID:12242222
- sec3 (exocyst complex subunit Sec3): sec3delta (deletion, microscopy) PMID:23697806
- sid2 (serine/threonine protein kinase (NDR family) Sid2): sid2-250 (amino_acid_mutation, Not assayed or wild type, cell growth assay) PMID:31116668
- smi1 (beta-glucan synthase adaptor protein Smi1): smi1delta (deletion, microscopy) PMID:23697806
- spc2 (signal peptidase subunit Spc2): spc2delta (deletion, microscopy) PMID:23697806
- svf1 (ER to Golgi ceramide transport protein, lipocalin superfamily Svf1): svf1delta (deletion, cell growth assay) PMID:23738021
- tdh1 (glyceraldehyde-3-phosphate dehydrogenase Tdh1): tdh1delta (deletion, cell growth assay) PMID:23738021
- tlg2 (SNARE protein Tlg2): tlg2delta (deletion, microscopy) PMID:23697806; tlg2delta (deletion, cell growth assay) PMID:23738021
- tyw1 (wybutosine biosynthesis protein Tyw1): tyw1delta (deletion, cell growth assay) PMID:23738021
- ubi1 (ubiquitin-60S ribosomal protein L40 fusion protein): ubi1delta (deletion, cell growth assay) PMID:23738021
- ura4 (orotidine 5'-phosphate decarboxylase Ura4): ura4delta (deletion, microscopy) PMID:23555823; ura4delta (deletion, cell growth assay) PMID:28345447; ura4delta (deletion, microscopy) PMID:28345447; 1 more
- utp502 (ribonucleoprotein complex protein Utp502): utp502delta (deletion, cell growth assay) PMID:23738021
- vps45 (vacuolar sorting protein Vps45): vps45delta (deletion, cell growth assay) PMID:23738021
- vrg4 (GDP-mannose transporter Vrg4): vrg4delta (deletion, microscopy) PMID:23697806
- wis1 (mitogen-activated protein kinase kinase Wis1): wis1+ (wild_type, Overexpression, microscopy) PMID:7501024
- wsc1 (transmembrane receptor Wsc1): wsc1delta (deletion, microscopy) PMID:34666001; wsc1delta (deletion, microscopy) PMID:23907979
- yam8 (plasma membrane stretch-activated calcium ion channel Yam8): yam8delta (deletion, cell growth assay) PMID:23738021
- ypa1 (type 2A protein phosphatase regulator): ypa1delta (deletion, microscopy) PMID:23697806

Further genes annotated to more specific terms (17):
etd1, rng9, msy2, emp46, trs120, ync13, arp2, spg1, rng3, sec8, SPOM_SPCC613.03, rng8, imp2, mor2, myo51, plb1, sty1

Identifier: FYPO:0000647
Synonyms: cell lysis during vegetative growth; cytolysis during vegetative growth; inviable, lysed vegetative cell
Parent terms: is a inviable vegetative cell; is a cell lysis
Child terms with annotated genes: inviable after spore germination with elongated germ tube and cell lysis (7); cell lysis during cellular response to salt stress (2); cell lysis during cellular response to non-ionic osmotic stress (2); cell lysis during cytokinesis (22); cell lysis during mitotic interphase (1)
